Kinase: ARAF (A-Raf proto-oncogene, serine/threonine kinase)
Species: Homo sapiens
Database: KEA3, PhosD.All library
Content: substrates predicted by PhosD

Predicted substrates (622):
MTA1, VRK1, STAT3, MELK, BTK, GRAP, PTK2, RBFOX2, BMX, CDK7, XPO7, CSNK2A1, MAP2K4, SRC, PABPC1, TRAF3, IRF1, TNPO2, PPP2R5E, QKI, HDAC3, ELK1, TRIM8, MAP3K12, CHEK1,
IPO8, MAPK8, ABL2, FHL1, HNRNPA2B1, VRK2, INPPL1, GRB2, ZHX1, TOR4A, GMEB1, REPS2, CNOT9, HNRNPL, HCK, HOXC10, SNRPG, UBASH3B, TRAF4, IGFBP3, AP2B1, PRP4K, SKIL, AP1B1, SMAD1,
FES, RIGI, AP2A1, MST1R, RSPH14, HEATR3, SAFB, SHC4, PAX6, TRAF6, SMAD5, SLA, CUL3, ACTN1, ZRSR2, LATS1, AP1G1, SH2B1, IRF5, SNIP1, MAST1, XPO6, LCK, FOXP1, SH2D3C,
KHDRBS3, CLTCL1, NCK2, HDAC4, SOCS6, JAK1, RMND5B, RIF1, CBL, RPH3A, IRAK2, STAT5A, KHDRBS1, NCAPG2, RIPK1, PRKCB, CFTR, CUL4A, ERG, LASP1, TNS4, HNRNPH2, SART3, SF3B6, CDK6,
KMT5C, CHD7, PIAS2, TESK1, YES1, FGR, YWHAQ, FOXO3, RALY, SRPK3, TARDBP, ZNF521, GRK5, LATS2, MCM2, ABL1, PIK3CA, RET, MARK1, MCM4, RPS27A, CHD5, MIB1, RIN2, PRKCD,
APC, CDC7, CRKL, TRAF5, CDK16, EHMT2, PIK3C2B, RIOK2, DNMT3B, NTRK2, RBM7, MAP3K1, SH2B3, ITSN1, RPH3AL, RAP1GDS1, CHEK2, SNRPD2, NEDD8, IPO11, INPP5D, TBK1, CLK1, NELFE, MARK3,
CAMK2G, BRAP, XIAP, ITK, GCN1, RIN1, BLNK, KDM5B, BLK, RNF10, PLCH1, MAP2K1, SCAF11, SUMO2, EGFR, MCM5, AP2A2, CSF1R, EPHB1, HNRNPA1, ROR1, STK35, RIMS1, SMAD4, UBL4A,
LSM4, SYK, AKT1, E2F6, RAD17, CUL5, SH2D2A, MNAT1, CDK14, YWHAG, MAPK13, DIDO1, ULK2, IPO4, CASK, TRIM63, ACTN4, JUP, YBX3, PBK, SNRPF, STK11, NCOR1, LMO4, MAP3K11,
SH2D1A, LCP2, MAP4K1, LRP1, IPO9, RUVBL1, PSMD2, MAPK3, LRRK1, MTOR, DYNC1H1, CDK9, NKX2-5, PPP2R5C, SUV39H1, RASA1, U2AF2, RNF213, KPNB1, PIK3R3, RBM17, FER, HDAC7, PRKCI, SPTA1,
MARK2, RFX1, VAC14, PRKCE, KDR, MAPK1, MET, OTUD7B, MAP2K2, TES, NCBP1, SRSF2, CBLB, KDM1A, GRB14, SRSF1, S100A4, TYK2, NSD2, FLT3, MBD1, JAK3, FOXG1, TRIP6, RIMS2,
EWSR1, MARK4, HNRNPA0, ERBB3, SHC3, RPA2, STAT5B, MEX3B, NCOR2, SAAL1, EIF2B5, PUF60, VCP, MKRN3, RBM8A, PA2G4, SKI, BRCA1, SNRPD1, HDAC2, CSRP1, PHF10, PTPN6, NKX3-2, IGF1R,
HNRNPF, SNRNP70, NEK6, TRIM32, GRK2, AIRE, TGFBR2, MAP3K8, CUL4B, FUS, HGS, RBMX, ARAF, BAG1, RUVBL2, SFN, KPNA1, MON2, STUB1, CTNND1, RPS6KA2, NLK, SRPK1, ARMC8, PTBP1,
SMAD7, YWHAH, BAZ1B, NF1, PLCG2, HSF1, HOXC8, ITSN2, SNRPB, YWHAE, PDPK1, SIX3, PTBP2, CSK, E2F1, SRSF5, MATR3, HDAC1, ZAP70, RPS6KA4, LYN, CSNK1E, S100A9, NONO, TERF1,
AXL, PXN, MDM4, ACVR1B, SRSF9, NCK1, DLX1, DEAF1, TLX2, PTK2B, SRSF3, GSK3B, RPA1, LSM5, GRB7, ATM, CDK12, TRIM55, TEK, FYN, KIT, SH2D3A, MAP3K3, SMAD6, SPTAN1,
SNRPN, ING1, IRF8, RNF126, PML, BIRC3, PTK6, SH2B2, CSNK2A2, BMI1, AKAP17A, RBM39, POU5F1, CHD3, STAT2, TRIM21, LRSAM1, HDAC6, ATXN10, PRKACA, CDC5L, STK26, MAP4K5, ATP6V1H, IPO7,
PIK3C2A, COPS3, TRAF2, EZH2, IKBKE, ZNF423, THADA, MEX3D, MAP3K14, CISH, CDC6, PDGFRB, DNMT1, PCBP1, PTPN11, MCM8, AP1G2, CELF1, ZEB2, TOLLIP, ERBB2, ARFGEF1, XPO5, TGFB1I1, RIPK2,
LSM2, CAND1, EHMT1, SMARCAD1, TGFBR1, TOPORS, PRKCA, HNRNPH1, SLA2, MDC1, CHD6, HIPK4, CBLC, LTK, GMEB2, PRKD2, RPL23A, ORC4, PRKN, BZW2, ELAVL1, SNRPD3, PSMC2, ORC1, PLCG1,
MAP2K3, CDK2, KSR1, TTI1, OXSR1, PIK3R2, CHD4, U2AF1, TRIM46, ROS1, WNK1, ATXN2, HUWE1, TNPO1, PPARGC1A, GRAP2, RCN2, SF3B4, BRAF, PIAS3, MTA2, CSNK1A1, CSNK1G2, TSC2, IRF3,
CUL2, NBEAL2, MAPK14, DAXX, SRPK2, ACTN2, PIK3CB, PSMD11, DNAAF5, NEK1, SRSF10, UHRF2, PRKDC, UBA52, PRKCZ, MAP3K5, HNRNPD, BIRC2, SRSF4, PRKG1, IPO5, ZMIZ1, UBASH3A, UBB, MCM7,
YWHAB, PIM1, EIF2AK4, CDK4, TNS3, LRRK2, MMS19, PRKAA1, CDK5, RPS6KA3, PPP1R8, RNPS1, XPOT, RCHY1, IRF7, MCM6, SF3B2, XRCC6, RANGAP1, RNF11, XPO4, GRB10, FRK, PIAS4, MEX3C,
YBX1, RIOK1, SMN1, YWHAZ, RPA3, EIF2AK2, IPO13, PPP2R1A, PAK1, SOCS7, CRK, CRELD1, ATP5F1B, PABPC4, SUMO3, SHC2, KPNA3, KSR2, KHDRBS2, SH3BP2, TRIM33, HOXA9, JAK2, FOXO4, HDAC5,
CSE1L, RBM41, LTN1, PPP2R1B, CIRBP, SRSF11, TNPO3, SMAD9, PSMC5, BAG6, NUAK2, FOXA1, SMNDC1, DARS1, DCUN1D1, CAPN1, ATR, HDLBP, S100A10, RBM10, AP3D1, SMAD3, S100A7, MAP3K4, BARD1,
PIK3R1, PIAS1, TRIB3, FHL3, HTT, DVL1, SHC1, SMAD2, EPS15, PLK1, HNRNPH3, SAFB2, SOCS1, CIP2A, CUL1, VAV1, VAV2, CAMKK1, PRKD1, SQSTM1, MAPK7, SUMO1, HNRNPK, CDKL2, HIPK3,
TTI2, UBD, GATA2, FLT1, ERBB4, TRIM28, SPARCL1, RNF2, EPHA8, EPHA2, FGFR2, CDK1, POT1, COP1, MAPK9, ISG15, AURKA, CTNNB1, TSSK3, CSNK1D, TNK2, ALYREF, TRIB1, DYRK1A, LSM3,
RAF1, NTRK1, VAV3, STAP2, SREK1, AKT2, PLK3, USP9X, INSR, XPO1, PPP2R3A, PCBP2, FHL2, PRKCQ, SNRPE, RNF115, FOXO1, NXF1, RAPSN, PDGFRA, STAT1, FOXH1
